# Taurodontism

Organism: Homo sapiens
Source: Enrichr library Rare Diseases GeneRIF ARCHS4 Predictions
Set type: genes associated with a disease
Resource: https://www.ncbi.nlm.nih.gov/gene/about-generif

Genes (200):
MXRA7, ADGRA2, ACTN1, LOX, MRGPRF, CCN1, SEPTIN11, KANK2, TPM2, CAVIN1, TGFBI, MARCHF4, GREM1, VEGFC, ACKR4, ADAMTS1, COL6A2, PXDC1, CTHRC1, HEG1, IGFBP4, FBN1, TWIST2, GAS6, PCDHGB5,
THBS1, MYLK, IGFBP6, NFATC4, NID2, CKAP4, NGF, MMP2, ANXA6, TPM4, LAMB1, MAP4, EHD2, BDNF, NDST1, FGF5, CYTH3, NTN4, WNT5B, CCDC80, CNOT12, TRAM2, COL1A2, PCDHGA12, COL12A1,
STC2, VGLL3, COL5A2, TIMP2, LGALS1, MMP14, FKBP9, NID1, EFEMP2, TGFB1I1, ADAMTS7, RGMB, MFAP5, LOXL2, TEAD1, RHBDF1, PARVA, CYB5R3, ANTXR1, RAB11FIP5, PTGIS, SEC24D, KIRREL1, TRIOBP, LOXL1,
CPZ, CCN2, COL3A1, LRRC15, ADM, COL6A3, PLOD1, MXRA5, MFGE8, RECK, ADAMTS2, MARVELD1, ALDH1L2, TNC, MYO1C, FAM180A, PRSS12, LAMC1, CALU, SEC61A1, SH3PXD2A, TWSG1, MFAP4, LMO7, RCN3,
CTIF, FBLN1, SULF1, COL1A1, CALD1, ITGB1, COL8A1, VASN, CD151, DDR2, LAMA4, P3H3, CDH11, LAYN, FRMD6, SH3BP4, ADAM33, SYDE1, CD248, ATP2B4, COL5A1, ZNF469, PDLIM7, LRP1, CLMP,
EVC, HDLBP, PRRX2, SSC5D, COL4A2, PSG5, COL6A1, EMILIN1, PAMR1, POFUT2, FSTL1, BMP1, HTRA1, CHPF, FBLN5, MYL9, SLC12A4, ARHGEF17, GPC1, PODN, CRIM1, MYOF, FKBP10, POSTN, EXT1,
ISLR, LTBP2, AEBP1, COLEC12, COL16A1, PCOLCE, TMEM119, PXDN, SERPINH1, GALNT5, TAGLN, LAMB2, OXTR, CHPF2, LTBP1, FBLN2, SLIT3, MXRA8, APP, ITGBL1, DKK3, CEMIP, VIM, KDELR3, PRRX1,
SPARC, ANGPTL2, TNFRSF11B, SCARF2, MRC2, FN1, THY1, ITGB5, COL11A1, ITGA11, PTK7, BGN, COPZ2, ELN, CREB3L1, PDGFRB, TEAD3, AFAP1, KCNK2, WNT5A, IGFBP3, THBS2, C1R, ADAMTSL1, B3GNT9
